methionine S-methyltransferase activity
Arabidopsis thaliana, Gene Ontology annotations

Catalysis of the reaction: S-adenosyl-L-methionine + L-methionine = S-adenosyl-L-homocysteine + S-methyl-L-methionine.

Identifier: GO:0030732
Parent terms: is a S-adenosylmethionine-dependent methyltransferase activity
Aspect: molecular function
Evidence codes: IEA electronic annotation

Genes annotated directly (1):
- MMT (methionine S-methyltransferase): enables, IEA
